microRNA set: VSIG2
Species: Homo sapiens
Database: miEAA, miRTarBase mature

microRNAs (23):
- hsa-miR-2276-3p
- hsa-miR-660-3p
- hsa-miR-4284
- hsa-miR-6890-3p
- hsa-miR-5193
- hsa-miR-8065
- hsa-miR-4733-3p
- hsa-miR-569
- hsa-miR-513b-3p
- hsa-miR-3117-3p
- hsa-miR-154-5p
- hsa-miR-1307-3p
- hsa-miR-3169
- hsa-miR-711
- hsa-miR-624-3p
- hsa-miR-4759
- hsa-miR-6741-3p
- hsa-miR-6840-3p
- hsa-miR-4638-5p
- hsa-miR-1911-3p
- hsa-miR-1304-3p
- hsa-miR-8083
- hsa-miR-4268
